Organism: Mus musculus
Source: TransmiR v3, literature

Repressed microRNAs (1):
- mmu-mir-124: PMID 24705038

Transcription factor: Myd88 (myeloid differentiation primary response gene 88)
